# LRRIQ1

Organism: Homo sapiens
Source: Enrichr library BioPlex 2017
Set type: proteins that physically interact with the named protein or belong to its complex
Resource: http://bioplex.hms.harvard.edu/

Genes (28):
FYN EPHA3 ACVR2B EPHA2 NOTCH3 STX10 MYO5A EPHA7 PTPRS PTPRF CSNK1G2 NDFIP1 EPHB4 BMPR2 VAMP3 JAK1 CD320 LGR4 LRP10 NOTCH2 FGFR4 TNFRSF10B BMPR1A UNC5B GTF2IRD1
ACVR2A FGFR2 ACVR1
